Organism: Xenopus laevis
Source: Alliance of Genome Resources disease annotations
Evidence codes: IEA electronic annotation

Associated genes (2):
- tiam1.L (T cell lymphoma invasion and metastasis L homeolog): implicated via orthology, IEA based on TIAM1 (Hsa)
- tiam1.S (T cell lymphoma invasion and metastasis S homeolog): implicated via orthology, IEA based on TIAM1 (Hsa)

Disease: neurodevelopmental disorder with language delay and seizures
An autosomal recessive intellectual developmental disorder characterized by early-onset seizures and global developmental delay with intellectual disability and speech delay that has material basis in homozygous or compound heterozygous mutation in the TIAM1 gene on chromosome 21q22.
Identifier: DOID:0070444
Synonyms: NEDLDS; TIAM1-RELATED CONDITION
Parent terms: is a autosomal recessive intellectual developmental disorder; is a epilepsy; is a Language Development Disorders
